# sulfur compound metabolic process

Organism: Candida dubliniensis CD36
Source: Gene Ontology annotations
Aspect: biological process
Evidence codes: IEA electronic annotation

The chemical reactions and pathways involving the nonmetallic element sulfur or compounds that contain sulfur, such as the amino acids methionine and cysteine or the tripeptide glutathione.

Genes annotated directly (2):
- HAL21 (putative 3'(2'),5 bisphosphonucleoside 3'(2')-phosphohydrolase): acts upstream of or within, IEA
- HAL22 (Hal22p): acts upstream of or within, IEA

Further genes annotated to more specific terms (34):
- CD36_17440 (putative SUMT)
- MET15 (bifunctional cysteine synthase/O-acetylhomoserine aminocarboxypropyltransferase)
- SAM4 (S-adenosylmethionine-homocysteine S-methyltransferase)
- CD36_20480 (uncharacterized protein)
- CD36_53570 (thiamine diphosphokinase)
- CD36_63080 (putative cysteine synthase)
- PHO114 (Pho114p)
- CD36_20380 (uncharacterized protein)
- MET14 (adenylyl-sulfate kinase)
- HMG1 (hydroxymethylglutaryl-CoA reductase (NADPH))
- MVD (diphosphomevalonate decarboxylase)
- CD36_15360 (cystathionine beta-lyase)
- CD36_34470 (putative cystathionine beta-lyase)
- ACS2 (acetate--CoA ligase)
- MET3 (sulfate adenylyltransferase)
- CD36_02770 (uncharacterized protein)
- MET13 (methylenetetrahydrofolate reductase (NAD(P)H))
- ACS1 (acetate--CoA ligase)
- MET6 (5-methyltetrahydropteroyltriglutamate-homocysteine S-methyltransferase)
- CD36_73880 (uncharacterized protein)
- PHO113 (acid phosphatase)
- LAB5 (putative lipoate synthase)
- CD36_20410 (uncharacterized protein)
- CD36_24470 (methylenetetrahydrofolate reductase (NAD(P)H))
- TES15 (Tes15p)
- TES1 (Tes1p)
- SNZ1 (pyridoxine biosynthesis protein)
- CD36_20400 (uncharacterized protein)
- TRX1 (thioredoxin)
- ERG13 (hydroxymethylglutaryl-CoA synthase)
- MET2 (homoserine O-acetyltransferase)
- CD36_85700 (phosphopantothenate--cysteine ligase)
- CD36_17710 (putative SUMT)
- CD36_10900 (uncharacterized protein)

Identifier: GO:0006790
Synonyms: sulfur metabolism; sulphur metabolic process; sulphur metabolism
Parent terms: is a metabolic process
Child terms with annotated genes: sulfur amino acid metabolic process (13); sulfate assimilation (6); acyl-CoA metabolic process (11); lipoate metabolic process (1); coenzyme A metabolic process (1); thiamine-containing compound metabolic process (4); sulfur compound biosynthetic process (18)
